ClinVar Gene-Phenotype Associations
Organism: Homo sapiens
Source: Harmonizome
SNP-phenotype associations curated by ClinVar users from various sources

Dystonia 5, Dopa-responsive type: GCH1
Ectopia lentis, isolated autosomal recessive: ADAMTSL4
Premature ovarian failure 2b: POF1B
Spermatogenic failure 13: TAF4B
Fucosyltransferase 6 deficiency: FUT6
Polyneuropathy, hearing loss, ataxia, retinitis pigmentosa, and cataract: ABHD12
Spherocytosis type 4: SLC4A1
Premature ovarian failure 6: FIGLA
Myopathy, lactic acidosis, and sideroblastic anemia 2: YARS2
Homocystinuria, pyridoxine-responsive: CBS
Hereditary factor VIII deficiency disease: F8
Cataract, autosomal dominant: CRYAA
Sjögren-Larsson syndrome: ALDH3A2
Bile acid synthesis defect, congenital, 1: HSD3B7
Agammaglobulinemia 6, autosomal recessive: CD79B
Progressive familial heart block type 1A: SCN5A
Hereditary cancer-predisposing syndrome:Lynch syndrome: MLH1, MSH2
X-linked severe combined immunodeficiency: IL2RG
  A severe combined immunodeficiency that is a X-linked SCID caused by mutations in genes encoding common gamma chain proteins shared by the interleukin (IL-2,4,7,9,16 and21) receptors resulting in a non-functional gamma chain, defective interleukin signalling, minimal or ascent T- and NK cells and non-functional B-cells. (Human Disease Ontology, DOID_0060013)
Glucose-6-phosphate transport defect: G6PC1, SLC37A4
Cataract, autosomal recessive congenital 2: FYCO1
Marshall/Stickler syndrome: COL11A1
Hereditary hemorrhagic telangiectasia type 1: ENG
Renal tubular acidosis, distal, autosomal recessive: ATP6V0A4
Treacher collins syndrome 1: TCOF1
Skin/hair/eye pigmentation, variation in, 5: SLC45A2
Refsum disease, adult, 1: PHYH
Tay-Sachs disease, variant AB: GM2A
Leukoencephalopathy, progressive, with ovarian failure: AARS2
NEUROPATHY, HEREDITARY SENSORY AND AUTONOMIC, TYPE VI: DST
ABO BLOOD GROUP SYSTEM, B(A) PHENOTYPE: ABO
